Disease: rhabdomyosarcoma
Species: Rattus norvegicus
Database: Alliance of Genome Resources disease annotations
Description: A skeletal muscle cancer that arise from skeletal muscle progenitors.
Identifier: DOID:3247
Synonyms: rhabdomyosarcomas
Parent terms: is a skeletal muscle cancer
Child terms with annotated genes: embryonal rhabdomyosarcoma (2); alveolar rhabdomyosarcoma (3)
Evidence codes: IDA direct assay; IEP expression pattern

Associated genes (3):
- Angpt2 (angiopoietin 2): marker, IEP PMID:17849463
- Cad (carbamoyl-phosphate synthetase 2, aspartate transcarbamylase, and dihydroorotase): marker, IEP PMID:7053379
- Cdkn2a (cyclin-dependent kinase inhibitor 2A): implicated, IDA PMID:21565688

Further genes annotated to more specific terms (5):
- Dicer1 (dicer 1 ribonuclease III)
- Foxo1 (forkhead box O1)
- Pax3 (paired box 3)
- Pax7 (paired box 7)
- Slc22a18 (solute carrier family 22, member 18)
